TAL1 (part 3 of 4)
Homo sapiens, Harmonizome dataset ENCODE Transcription Factor Targets

T-cell acute lymphocytic leukemia 1.  (NCBI Entrez Gene Database, 6886)

Link: http://www.ncbi.nlm.nih.gov/gene/6886
Set type: transcription factor
Association: target gene-transcription factor associations by binding of transcription factor near transcription start site of gene
Measurement: transcription factor DNA-binding by ChIP-seq

Genes, continued:
PRORSD1P, DNAJC16, MIR4729, KPNA5, ART5, INTS7, CORO1C, UBA2, SWT1, SAGE1, ISLR, PMPCB, PADI3, ATP6V0C, UBE2Q1, IRF2, TMEM127, IMMP1L, SPSB2, BAGE4, GJD3, SLC25A3, GDF2, CDK9, KDM5B,
DRC2, DACT3, MARCHF3, EEA1, PDIA6, ZNF556, TCEAL9, AASDHPPT, CLIC4, GBF1, CCDC159, FLJ36777, PDXDC1, CAB39L, PAIP1, C14orf180, PEX12, APLNR, ESYT2, ZKSCAN5, LOC642852, STAG3L2, MIR339, MVB12B, RCC1L,
KRABD3, AGBL3, IGF2BP1, GNA15, ADSS2, POLR2H, PRR15L, LRP10, DPM2, KRTAP12-2, BAG4, LMO2, CCN1, CHCHD1, WDR86, AVPR2, UBE2Q2, UBL7, CCDC87, HSDL2, THBD, JMJD4, UBFD1, SETDB2, NMU,
CISD1, MPC2, KDELR2, SRSF5, APLP2, TEAD3, DEPDC1, COG5, PRIMPOL, VPS11, NIPSNAP1, PRDM1, IQCN, ZNF207, LSM1, RPUSD4, ZNF267, FITM2, MIR4784, PPIF, GTPBP4, SPTAN1, RPL7L1, HBG2, RPL27A,
C20orf203, C14orf119, MIR142, DBR1, DHCR7, IFNGR2, RABL6, SOCS7, LINC00526, E2F7, FDX1, PECAM1, DNAAF5, PRUNE1, SMPD5, PHF10, ATP5MC2, TAF13, CITED4, ASAP1-IT1, MTFR1L, ITFG2, GFPT1, MED19, STK25,
LACTB2, COMT, DIDO1, OTX1, USP3, SEC24B, OXNAD1, ALG3, TNFAIP2, NAGK, MIR550A3, IQCF2, FGF8, RNH1, ZNF627, HPN, IL1RAP, H2BC15, DCPH1, MIR25, LOC100289230, METTL15, EWSR1, RIGI, ADGRF3,
GALK2, CD300A, ZNF620, SND1, SERPINF1, RNGTT, NR1H2, MIR10A, ANKRD13C, TACSTD2, KCNE5, CHCHD5, MROH9, GGT7, TM4SF20, SYS1-DBNDD2, SNORD114-9, ZNF385A, NUP88, LOC286190, ASB12, FDXACB1, VAPB, CRY2, IFRD2,
PFKFB1, TMEM184B, LGR4, ATF1, CCT6B, MRPS17, C20orf141, CKAP2, LIMD1, HDAC8, TRPC2, SDHAF4, CHD1, ELF1, CCDC61, SAAL1, COPS2, LDHB, KRT3, RNF149, TRIM25, UFSP2, EME1, MALSU1, ACTR6,
ADTRP, SVIP, CPA1, TTC13, TECPR1, SLFN5, EIF1AD, TMEM52, PHOSPHO2, ATP5F1B, TTLL3, CHTOP, IFI27L1, TREML2, TMEM143, ARF4, GABPB1-IT1, UVSSA, ABTB2, DNAJC28, SELENOP, ARID2, HS3ST3A1, TMEM115, KCNQ5,
PAXX, RRM2, FAM227B, TIAM1, ZC3H8, DOCK4, ARHGDIG, LUC7L, RESF1, DNM1, SBF1, C1QL4, ST13, EXOSC7, FAM216A, EARS2, SLC6A19, BLMH, AIFM1, DNM3OS, SNORD19, LINC00235, RPS26, RPP38, IRAK2,
DDX27, IRS2, TRAPPC4, PRPS1, CLPTM1L, NDUFB5, MIA3, MIR4256, HIBADH, TRAPPC3L, KDM5A, MESP1, TTC8, CIZ1, GPATCH2L, RPS19BP1, SEPT5-GP1BB, KRTDAP, TMTC3, ZNF844, SLC35E4, MIR4707, ZNF146, FNBP1L, TRIM44,
MUC6, CCAR2, NDC80, TK1, TK2, HNRNPH2, MIR425, PATL1, KLRC4-KLRK1, CTRL, NDUFV2, SKA2, TOP2A, TERT, CTBP2, SCRN3, REXO4, CLP1, EREG, AP1S2, MMP19, SLC22A24, PIF1, TMEM63A, LOC100507346,
WDR64, STT3A, PAIP2B, TMEM101, PRELID3A, TRPM1, RRN3, ACSS2, STK26, MIR1914, PGAM1, AKR1E2, TMEM59, ZBTB17, HNRNPF, KLHDC2, MIMS2, USP21, GEMIN8, GALNT7, RPL39, RBPJ, LRPAP1, ZFP36L2, CHST12,
PMF1-BGLAP, WDR76, MST1, ZNF512B, VAMP1, ZNF619, PCOLCE2, RIPOR3, PRKACB, MEIS1, TFRC, PDHA1, MIR3125, TNIP2, REC8, C5orf34, ZNF37BP, ORC3, SNX5, SCLT1, CEP170, ZNF320, CYB5D1, RBM10, SIAH2,
SEMA7A, SPI1, SDCCAG8, MFSD11, SNORD43, PSMA3-AS1, SLC2A1, POLR2I, ZC3HC1, ZNF497, PCNP, ZNF428, NAPB, ESRRA, MCTS1, SUPT16H, GSTA4, PLCL2, ENO1, DPY19L4, OR2L13, AUP1, EMC9, ASAH1, CCNK,
LBX2, DENND2D, SLC2A9, UBA7, RNF32, MIR3687-1, PPP2R1B, FLAD1, OPHN1, SEC11C, FABP6, EIF2AK3, VAMP3, C11orf96, CCNL1, UBE2G2, TWF2, FCGRT, COL16A1, VPS36, GARS1, MAPKAPK3, CNR2, ARF1, TIMCC,
MED22, ATR, RPL23AP53, LAMP2, DUS4L, DYNC2I1, DGCR8, MZT2A, LGALS1, APOM, MIR3615, FABP5P3, CCNYL1, TAP1, DNAJA3, PHAF1, SRRT, GRAP2, PYGO2, EDN3, SIAH1, METTL25, ZNF213, MRPS16, ATF2,
POU2F1, FLJ42351, LEF1, TRMT11, MIR4467, MPPE1, FGFR4, PPARGC1B, POC5, RNASEL, MTERF2, ORC1, CRYBB1, FIG4, CDC25C, RPL13AP20, SNORD55, LOC100128593, APEX1, STAMBP, F2R, STMP1, NHLRC2, SLC50A1, SLC11A2,
PDP2, NAP1L1, TLK1, PLPP1, DFFA, ARID5A, LETM2, SMIM9, ATP5F1D, FUCA2, BRD7, TRIB3, CCDC121, MRPS5, FBXL19-AS1, FAM184B, DRC12, LRRC57, CRISP1, ANG, FKBP8, TDRD3, VRK2, RNF6, ARID3B,
SETD7, SCARNA9, YIPF2, PHF19, ARID3A, NCR3LG1, TSNAX-DISC1, RAB2B, SNX32, ZC3H7A, CNBP, MYL5, STX4, KIAA1328, SLC9A6, PRR13, PPIP5K2, NELFCD, YES1, CTSB, MEAF6, SLC13A3, EEF1AKMT3, LMBRD2, SAP18,
MARVELD1, MIR3936, SPPL2B, NDUFAF2, WEE1, SLC5A2, SPMIP3, ARHGEF12, PGLYRP1, NUDT4B, HMG20B, IQCB1, KPNB1, CYP3A5, PLD3, SOS1, PUM1, NNMT, COL20A1, CYP2R1, SEC14L1, ANKRD36, VWA5B1, LYAR, ALPI,
INTS1, ABCA15P, ZNF542P, HS2ST1, PRPF19, SORD, DDX1, ZNF83, RBM15B, ZFP28, IZUMO1, TMEM70, TXNDC12, CAPRIN2, AIDA, GALNT10, C6orf47, FAM168A, SETMAR, CTSH, BCDIN3D, MAMSTR, EIF3D, SERPINE2, PSTK,
COXFA4L2, RADIL, LOC644189, YME1L1, THOC3, FMNL1, TIMM44, ZSCAN31, TMEM202, POLI, ABHD16B, TAS1R1, CADM2, PFDN4, HMX3, PRR14L, ZNF839, SELENOK, UBE2D1, ZNF436-AS1, C3orf18, SEC24B-AS1, CAMTA1, C3AR1, KGD4,
STX17, B4GALT4, FCHSD2, RMND5B, CRELD1, GALNT11, SNRPF, EPPIN, NPHP3-AS1, CNOT7, TYW3, TSPYL4, CYP4V2, LZTR1, APBB1IP, SIRT6, PI4KA, LUZP1, CSTF3, KLHL30, ZNF621, LBR, SLC2A5, EML4, DSN1,
VIPR2, PRSS51, SFXN2, NPTXR, SPC25, CRYAB, DCUN1D5, RFC5, FIZ1, SLC25A27, ZNF526, MIR4762, MFHAS1, TRPT1, HMBOX1, SMYD3, PRCC, BAX, RTRAF, SMTNL1, MCM3, CCDC74B, SRXN1, ASF1B, XPC,
OR2Y1, PALM3, MIR548AN, HPD, ESD, BBIP1, CEP164, NAMPT, MTHFS, ZNF561, RALBP1, SPEF1, HTT-AS, POGLUT3, RLIG1, CPPED1, AGBL2, RGS2, HMGN4, YEATS4, KIT, UBLCP1, MKRN3, YTHDF2, MRPS27,
HSPA4, CPOX, LIMA1, ADAM17, NKX3-2, RFX2, ABHD17B, SYN1, CD27, MBOAT7, TAPBPL, FGFR3, EEF1A1, ZNF391, SMG1, PPP4R3B, ADAMTSL4, DLEU2, DUSP12, SOBP, ADAM21, STAT1, NAALADL1, NAAA, TEC,
COASY, SREBF2, SPHK2, DRAP1, EEF2KMT, RCOR3, SLC35B2, CDC42, MXRA7, PHF5A, OGA, FAAP24, NBAS, POR, SLC26A8, OR4K15, PPIL3, HAGH, FAR1, BTAF1, MAPKAPK2, FEM1B, TM2D2, TRIM72, CWC25,
COA3, RIMS1, DAB2, MIR4659A, CRYZ, GRIK3, ERMN, SIRT3, SOD1, CINP, SNORA3A, KIR3DL1, DNLZ, PIK3R6, KIDINS220, TM9SF3, OR1J2, PGBD4, ESAM, TMEM50A, SHMT2, ACHE, MLLT1, JAK1, ASIC4,
ZNF674, TNFRSF10A, RGS18, ELOF1, C1RL, RALGAPA2, SLC46A3, SLC6A6, TRUB1, CXorf65, GK5, NUP210, KCNJ5, AFG2B, MEN1, CCDC136, KRTAP4-4, C1orf35, CDK19, CDC42SE1, EXOSC10, EIF4G2, MXRA8, LRP8, BTD,
U2AF1, HSD17B11, LRRC41, CCDC47, RND1, EEF1D, SPAG17, STXBP6, RALGPS2, LOC100506713, SNORD114-12, MIER2, MIR330, ZNF417, SNORA14B, ANKZF1, ZNHIT6, NAPSA, RB1CC1, CTBP1, ZNF593, KATNA1, CBFA2T2, CYP17A1, OR5A1,
TMED7, MIR449B, ABRAXAS1, SLC35A5, COQ7, CDC73, N4BP2L2, SLC22A15, LSM14A, FOXO3, GNG8, SLC35D1, TNFRSF14, DCDC1, GORAB, CLN8, ZMYM6, LINC00467, CDC16, ERLN, HEMK2, MIR4466, USP22, PLBD1, RMC1,
NOP16, CSTF2, MVB12A, FFAR3, HOXD8, ZNF688, RASSF3, PBRM1, KCTD13, KDM1A, MEIS2, EIF5A, FBXL13, TMEM39B, NR1D2, DDX19A, MIR4664, MESP2, CEP131, RPL26, ACTN1, PSMB7, GTF2H1, MIR3189, DNAJC4,
LOC100272217, SEPHS1, CARD8, CEBPB, CLK1, FDPS, CISD2, ANO8, ARL6IP4, MIR205HG, B4GALNT1, MTHFD1L, UBAC2-AS1, CIDECP1, GPBAR1, CASP9, NIPBL, AKT1, MIGA2, RGS19, HDGFL2, DECR1, APAF1, HNMT, CFAP53,
GPATCH2, NCOA7, NUF2, MIR933, C9orf78, MSS51, ZNF181, DHRS4-AS1, FHIP2B, RGS11, LRP6, DNAH1, CHAF1B, WDR5B, MYSM1, PCBD2, MCAM, UBE2Q2P1, C1orf198, FTL, CEP192, MRPL12, CNNM2, CIRBP, ADAMTS6,
MAP3K20-AS1, ZBTB24, MIR1205, GADD45B, TMEM126A, ACAA2, CCL28, HIBCH, MRPL13, ARMC8, CHP1, FAM229B, PLEKHA3, HNRNPUL2-BSCL2, CFAP206, HSPA1B, EFNA1, ZSWIM7, KLHDC7A, NT5DC3, MRPL33, THUMPD1, PSMC2, PSMD8, GABRR3,
PAPSS1, DENND5A, USP53, DKC1, GABRR2, PPIL4, MIR4732, LAP3, NDUFS2, OSBPL6, DTD2, NFU1, TNFAIP8, BTG2, TRIM22, MAN1B1, TAF7, RRAS, RBM15, ACTR1A, HMGXB4, NGLY1, CHORDC1, DIS3L2, TOMM70,
ZNF354C, TMEM100, MMS22L, FARSA, COQ2, PTBP1, LOC100131655, PPAN, CREB3L2, PRMT2IP, CUL4A, RAC2, ELAC2, FEZ2, NFATC2, HNRNPH1, EPOP, LOC401052, CFAP20, HPS5, LOC643339, UTP15, IL40, SLC52A2, FRG1,
CYRIB, RNF217, GTF2F2, DEF6, MAP3K4, ATOX1, RAD9B, CTDSP1, MIR33A, WHAMM, ZNF616, OR51T1, NDST2, ATF5, MAN2B1, STIM1, ELP4, PPP3CA, DPH7, YARS1, MRPS7, ARHGAP21, P2RY1, CDC27, MIR93,
POMGNT2, GLRX, TRAF2, SLC35A2, SYNGR4, FAM110C, NR4A2, MAST1, RNASEH1, SLN, H2AZ1, SLC25A15, NSD2, CHID1, PABPC1, INSRR, FBXO36, TUBB6, ERP29, NLE1, TP53RK, SPTBN2, NKIRAS2, FYTTD1, ARFGAP2,
GART, PLOD3, SLC15A4, CWC27, BMI1, TTPAL, ZP3, CIRBP-AS1, DHRS11, INHA, GBE1, ST8SIA6, ST8SIA1, MAK16, NME6, VRTN, PABIR2, RRP9, LOC100507377, CMSS1, PPA2, EXOSC8, FBXL18, ZNF781, COX18,
HIGD2B, PPP3R1, AKAP7, TSLIG1, MED29, NTRK1, MIS12, KMT2C, RBM12B, COG3, LOC100507443, MRPL54, RHNO1, CASP6, CCT8, NBPF15, MKLN1, NUP214, ZAP70, SLC10A3, SLC2A6, M6PR, SNORD37, TMEM150B, RABGEF1,
CUEDC1, STX7, DUS3L, RBM25, LNPK, DNAJC18, CEP295, NRAS, ZFP36L1, MYBL2, EFCAB8, GPR3, RCAN3, ABCB10, MCM4, TRAPPC9, NFATC3, DNAJB6, AHNAK, IDNK, COPS7B, EIF3C, USP8, ANKRD18DP, VRK3,
RECQL5, AATF, HDHD2, LZTFL1, ATXN10, BUB1, SCARNA17, DBX1, DSCR8, STYK1, ENTPD4, CAD, TAF1C, SLC52A3, MIR1265, FBXW7, LYRM7, UNC119, TAOK3, GSTP1, MCU, LINC00239, AGPAT1, LOC646626, OGFR,
UNC45B, NOCT, GMFG, PLEKHG6, ACYP2, LRRC37A3, FAM20B, ANKRD45, IL5RA, ADCK1, RHOH, SLC35E3, CNPY3, NOC2L, MDC1, SIMC1, LOC100130987, MROH2A, ZSCAN20, NEK5, PLAGL2, CAHM, BCL2A1, STK40, ELF3,
TCEA1, TGIF1, ZNF850, DISP2, NUFIP1, UPRT, WDR59, RCN1, ZNF705A, NFKBIA, PPP1R12A, SWSAP1, CCDC34, CHRNA5, PABIR3, MARS1, NEK2, IL11RA, ENTR1, GTF2IRD2B, FA2H, AREL1, OR6S1, GATA2, QSER1,
H2AC4, EDEM2, CXCL12, RPL15, BTG1, LEPROTL1, YIPF6, GPATCH3, TOM1, ZZEF1, PACC1, WT1, ARL5A, LANCL2, RSPH3, SNAI2, PTK2B, CST7, ARPC1B, ZNF266, TMEM270, HIVEP1, UPF3B, AFG3L2, BOLA3,
DNAJA4, CLCN5, STRA13, PRKCB, TRIM37, SCAF1, GPSM2, PPM1E, SNORD15A, ZC3H3, ATAD5, B3GNT8, ANKRD17, TRNP1, CASP8AP2, HOXC6, P2RX7, CCDC32, C11orf58, AHSA2P, ATF4, ALKBH5, HSPA9, MS4A3, CEP44,
NR2F6, PDLIM5, SPATA32, COLEC11, FGF2, AKT1S1, SAXO6, INHBE, TSTD2, VPREB1, MIR4252, VDAC2, TRAPPC12, SMG6, LRRIQ3, CNST, NRSN2, CCDC22, AGAP4, STK38L, TMEM97, ZSWIM9, BPGM, RNF10, SGPP1,
PET117, KDM6A, ATG7, CFH, CLN6, FAM234B, ST3GAL3, CTSC, FZD7, PSMD5, PNLDC1, CAPRIN1, MRPS23, KLHL22, DNAJC30, CENPP, PTTG1, ECE2, SLC49A3, RPL38, HEATR1, CC2D2A, CYB5R3, FER, ARVCF,
MCM10, S1PR5, NFIA, TIMM10, PHTF1, APBB3, LPCAT3, PCDHGA4, RNF41, FAM177A1, SLC38A8, ATP8B2, LEFTY2, LEMD2, WFS1, ASB18, HEPH, NCAPD2, ASPN, TDRKH, MIR126, C10orf90, ZNF3, KIR3DL2, CDKN1C,
ARHGAP25, LIMS1, NUDT2, TFB2M, NDUFC2, ZNF815P, ATG12, RHD, TNFRSF6B, ANKRA2, CCDC116, OAZ3, TMEM245, RCE1, MRFAP1L1, KRT12, SPRR2B, NRF1, DRC8, DENND1C, OGT, HAX1, PRR19, CHMP1B, RNPEP,
ECHDC1, MYH11, PXYLP1, ERH, TAF1B, IDH3B, BRD9, SFXN1, MBOAT1, MIR583, ANXA2, GRK5, TTC39B, ZC3H4, TYW1B, LINC00221, AP3M2, RIOX1, WDR74, EPM2AIP1, SMIM5, PLOD1, ARHGAP1, TRIM10, TP73,
NCKIPSD, FOXA3, NMNAT1, MIR103B2, STRADA, SCAF8, SLC25A35, MUCL3, H3C2, THTPA, CRIPT, EEF2K, CLCA4, ZNF253, CCDC102A, PLVAP, TRIM55, KIF22, RSU1, PARL, KNL1, NRG4, TPRG1L, CTSV, LOC100507250,
SMC3, STARD4, ZNF74, OR5K2, HARS2, MAN1A1, PPP4R1, CENPQ, PIMREG, H2BC8, SSR2, MYNN, UBASH3A, DDIT4, GPN1, ZNF397, UBXN10, TUBG1, TRIM34, MSTO1, BANP, SEPTIN9, ZSCAN25, ZFPM1, SLC35F2,
RPL34, UNC93B1, LSM11, RPL30, TMEM72, DIS3, MED21, DHPS, KRTCAP2, CATSPERG, SNX1, BSCL2, DRC4, ELANE, SOD3, MCOLN3, INO80D, GABARAP, TAB1, PAXBP1, HP1BP3, CLEC11A, CCDC88A, TXNDC2, KCTD10,
KBTBD3, HILPDA, ATP5MC3, RLN3, CD300LB, ZBTB47, CDK1, MIR326, MBD4, OTUB1, GXYLT1, NFYC, TMEM64, CLDN20, SUMO1, ZFTRAF1, LOC643441, RTTN, WDFY1, PDLIM1, SLC5A3, ANXA7, ANO10, PGM2L1, RBM14,
SLC10A4, FES, RIOK2, TBCA, APOC1, IL2RG, NRL, METAP2, SNORA14A, TOP3B, SMAD3, ZNF843, PRDX1, MIR4479, TMEM252, SPTBN4, GOLPH3L, SLC11A1, XXYLT1, MIR4470, PSMA5, SERF2-C15ORF63, ULK4, BTBD1, ZWINT,
DMAC2, PRCP, CRYBG1, H3C7, SNORA84, MAPK8IP3, SOCS2, S100A2, PDRG1, CSRNP1, MGAT4B, MCUR1, PLAAT4, SEC61B, ISCA1, RTN4, EXT2, NAA25, PLSCR5, PEX10, PANK1, SHQ1, VTA1, NEMP1, POU3F2,
ACOT7, ATP2B1, ARHGDIA, METTL3, CD274, TTK, RHBDD2, KMT2A, H19, CD38, GOSR2, HAUS3, ETV2, RELL1, SRP72, SSB, CEBPE, LARP4, ARPC5L, JRK, GAR1, TMEM242, BEX4, ARHGAP4, C2CD2L,
IK, EIF3H, XK, PEX11B, GPR83, NABP1, OSGIN2, SP4, DDX6, WIPI1, PIGF, KPTN, TNFRSF1B, PLK3, LOC645434, POC1A, CCDC57, ACSS1, MIR4645, AEBP2, CCDC43, KRTAP5-4, DDX46, YIF1A, MTERF1,
MRPL1, ZNF251, AXL, DHCR24, NEURL2, PPP2R5C, MPP1, NT5C2, EPOR, DOLK, GTF3C3, GRB10, SYT17, MDM2, DNAJC27, YAP1, MIR1199, SCO1, RAB2A, EMC1, ZBED4, SCG5, MRTO4, HFE, CXorf58,
BMERB1, CPAP, ZNF395, BYSL, FYN, SGTA, HBB, SSU72, USB1, UQCRC1, ZNF592, TMEM221, RBL1, ICAM5, CLIP2, ZNF280C, SRP9, PRRC2C, KAZALD1, NUDT16, RRM1, PDSS2, PPP1R2C, BCLAF1, TMX1,
IARS1, HEXIM2, STAR, OSGEP, VEZT, GRN, ICA1L, TEPSIN, SNORD58A, NDUFV1, SPIRE2, AHCYL2, CDPF1, COX7C, RPS3, INTS6L, RBM39, TOR1AIP2, MIR4472-2, BHLHA15, HASPIN, TLCD4, GNB3, LIAS, SPRYD3,
GINS4, UBE3B, ATXN7L3, POLR2G, PLEKHN1, NR4A3, AMPD2, NUDCD1, IQCC, INTS14, PPIG, BRPF3, DPH3, F13A1, PNN, MED18, TOP3A, ITPKC, RARS1, GALNT5, CDC5L, MIR423, GFUS, CDK13, RALGPS1,
PSIP1, SYVN1, PDS5B, ERV3-1, PEAR1, OR51D1, SULT1C4, FCF1, ERF, MRPL42, PWWP2A, PMVK, TRIB1, CTF1, RPRD2, MAX, MIR4792, PPP5C, EZR, NDUFA1, SLC25A42, CNNM4, SLC26A10P, IFT140, RHOA,
TMEM150A, TRMT13, ADPRH, GGT5, H2AC13, SEC23B, TBCB, TRPC4, FKBP5, ZNF254, SNX2, SRSF4, SRSF11, HECTD3, WWP2, DND1, BPIFB2, RNF207, SGMS1, H4C14, OLA1, RHOBTB3, PGGHG, COL6A4P1, SNORA7A,
CHAC2, TIRAP, SPECC1L, ANKRD13D, AP2A2, TCHP, LIG3, TOMM6, DPCD, CSRNP2, PSMB4, LYRM1, B3GAT3, NECAP2, IMPDH2, MIR3648-1, SERINC3, KCNK5, NRIP2, TRAF3IP2, LZIC, C1orf74, REDIC1, ZNF521, LSM12,
INKA1, NPHP1, MRPL32, CCDC102B, CANX, SNX9, NEK1, WDR53, PIK3CG, KANSL2, TMEM131L, HADHA, POLR3A, SPRR2A, ESPL1, SCAF11, HYAL2, KLK10, PPT1, PSMD14, LAPTM4A, NISCH, ATP6V1E1, WFDC3, FXYD3,
CABIN1, TRPV2, DUS2, SREK1, TMEM219, RAD18, YAE1, VTRNA1-1, SLC43A2, ZNF230, GOLGA8A, MAP4, TMEM278, B3GNT2, NBPF1, ICAM2, STIM2, SECISBP2L, BCL2L1, PTPDC1, RASIP1, ARFIP2, KIN, SH2D3A, CALM2,
WASHC5, OR4E2, MIR4733, DHDH, SLC31A2, DSCR4, SLC51B, LINC01600, SLC2A13, YWHAH-AS1, STC2, DNPEP, PTPA, SNHG10, MYCBP, ANKRD34A, ALG2, DNAJC3, SINHCAF, GPR150, RAMAC, EDC3, LGALS3BP, EXOC7, RPS15,
RHPN1-AS1, SYCE2, FOLR3, SDHAF2, ORC2, C8G, TYW1, SLC26A1, SLC9A5, USPL1, ASB16, PKIB, TRIM16, ARMCX4, CD55, VMA22, PLEK2, CNIH1, ATP5F1A, PERP, ZNF22-AS1, TNFRSF1A, MDN1, ZBTB48, ALDH4A1,
CCDC90B, LMAN2, PDE8A, CLCN2, LRRC71, CDC123, TMEM116, SNX17, EIF4G1, TTF2, TDRD9, DDX31, HDDC2, DMBX1, ZNF487, RPP14, HIRIP3, RSRC1, S100A1, TPRKB, DPP8, HSPB2, PEAK1, KRTAP10-7, WDR25,
POU6F1, FIBP, DRAM2, BAMBI, SMG8, NSMCE3, POLR2M, RPL22, ZNF225, LOC100128164, METTL18, CHCHD7, WDR91, WDR12, SMAD5-AS1, NAIP, MX2, VSIR, PBK, NFYA, NAV1, MINPP1, EXOC8, LEMD3, TOR2A,
PHF13, HORMAD1, ZNF784, SDHB, PMS1, RPRD1B, E2F3, UBR3, QRICH2, TAF12, SPATA31F1, COX14, MIR30D, CASC3, PCDHGA1, ASS1, CDCA7, ASRGL1, AKAP10, TCEAL7, GPBP1, BABAM2, ITGB7, KIF4B, CMTM6,
DUSP16, FYRD1, NUS1, C2orf42, PAQR6, LRRC1, SLF1, RFWD3, RPS29, B3GALT4, CKAP5, VDAC1, TMEM225, ANKS4B, CCDC25, MCM3AP, GABARAPL1, TMSB4X, CAMSAP2, DNAJC25-GNG10, GFOD2, IPCEF1, CYTOR, RPS27L, CBR3,
RTL8C, APPL2, CGRRF1, PLEKHF2, TDG, POLR1A, WDR27, MIR1910, RAD50, SLC43A1, PIGS, SULT2B1, MRPL10, TOMM40L, ZNF543, PROSER1, SRD5A1, MAP2K4, ZMYND19, CPB2, SEH1L, TOMM7, ALG10B, HEY2, NDFIP2,
SERHL, PKP3, NFAT5, SARAF, CR1L, NUB1, XPO6, MIR4666A, SNHG11, ZNF700, MIR4750, DDX50, MIR4687, MAFA, ETNK1, ZNF507, PYGL, ITM2B, MOSPD3, MIR4258, LOC100132146, CD68, SLC45A3, KRTAP10-10, C2orf76,
LONRF3, NELFA, ZNF32-AS3, RAN, DBN1, TAF8, PROCA1, PAFAH2, GALM, SGSM2, KIR2DL3, KAT6B, SF3A2, MED15, FGD4, MIR1208, TAL1, BAG2, EFCAB7, BAGE, GNG3, MTF1, PGP, COA6, ACP6,
RO60, SLIRP-OT1, H3C1, DNAI1, FNIP1, CLDN15, NOM1, ZNF212, NAB1, GNPTAB, RAPGEF1, PLET1, DEDD, ERGIC3, ABL1, DIPK2A, LOC100288069, PA2G4P4, VCAM1, MANBA, TBC1D22B, VIM, ABCC2, CTBS, SLC68A1,
CAPN14, TUBA4A, TXN2, TFPT, EXT1, WDR55, PPP4R2, PRCD, BLK, ARAP3, CAPN1, WRAP53, ZBTB2, HINT1, LOC102288414, MAP3K3, DDX11, MMADHC, ENO1-AS1, BATF2, PEF1, D2HGDH, HINT2, ATG2A, IFT56,
YPEL5, CPSF4, MLANA, ATP6V0A2, TRIM46, SART1, CENPS, PIWIL4, MIR3184, CLDN14, ZNF816-ZNF321P, DET1, PIAS1, KISS1R, EIF5B, ANKRD11, PRAM1, GPR63, KLRC2, ESPN, MICOS10, RFX1, LMNB1, OR52B6, LOC286367,
RAB5IF, H3P6, H3C6, TMEM216, LOC93622, CLCN4, TESPA1, TMEM88, ID1, SIX5, KBTBD7, SMC4, HNRNPA1, LOC100130950, IFNA14, SVBP, IFNAR1, GRIA4, LRPPRC, ZNF490, DSCC1, WDR7, INTS15, RBM38, FKBP1A,
OCRL, SLC2A14, CD79B, FANCC, HDAC7, CLEC3A, ALG12, MIB1, SLC35B1, ANGEL2, CFAP68, ALDH3B1, PRKCI, CENPA, ISCU, DUSP10, FHL2, SYT10, PUSL1, DHDDS, PPP1R17, TBC1D22A, CEP290, VARS1, C1RL-AS1,
ZNF143, NLRX1, ILRUN, DGAT1, CD19, TMEM123, AVEN, RREB1, FLT3LG, IPMK, ZNF326, FASN, PPM1H, CNOT6L, OST4, SNORA61, ARPC4, APOLD1, SPAG1, TMEM87A, MAPK6, ACAD11, PIGP, CNRIP1, PCNA,
RTL10, IQCK, TF, GOLT1A, DDAH2, RSRC2, CCDC174, AP4S1, BEND6, ORAI1, DOK1, EMC10, PRDM4, ZNF684, AFF4, TRIM15, LOC728613, KLKP1, SLC16A13, MIR193B, TARDBP, ATP8A2, TMEM156, RRAGD, MIR4765,
ASIC1, BTF3L4, TRIP10, TTC38, AP1M1, HELB, MPP7, ARIH2OS, UGT2A3, PBX2, RPLP1, ABHD18, CFAP210, FGL1, KLHDC3, GFM1, NHLH2, SNAPIN, PHB2, CHD3, DNAJB9, BOD1, SKP2, OR1J1, SSRP1,
SUCO, RUNDC1, POGZ, PRRT1, SENP5, CCDC112, SORBS1, MIR4679-2, BNIP2, INTS5, JADE3, MYH10, SF3B6, DPP3, NUP85, LY6E-DT, HCG18, HEMK1, ASCL4, CREG1, CLSTN3, ZNF582, ERICH1, DNMT3B, MRPS10,
TCOF1, AJUBA, ARRDC1-AS1, WFIKKN2, ZNF564, CRYZL1, C10orf88, MIR766, PNISR, KLLN, LINC02897, MAML1, PISD, TYROBP, RAB9A, KDM6B, SPDYC, ISOC1, NABP2, DPY19L2, ACTR3C, MRPS18B, ACSF2, RFK, SREBF1,
SLC18A2, GPRC5B, PYROXD2, ZNF862, CDK12, KTN1, ZNF33B, ERBIN, DSTN, LYPLAL1, SNORD110, MATR3, HSD17B7, PHKB, SH3BGRL, FAM167B, EIF3G, SMU1, TCAF1, HNRNPL, TUT1, ACO1, PAQR7, RBKS, SNORD58B,
ANAPC7, SLC37A3, GFOD3P, UBQLN2, APEX2, MED20, RNF32-DT, OSR2, CFAP276, GFAP, TAB3, TBC1D12, TMEM268, MRPL19, ZNF19, TMED2, MACC1, PLA2G10, IPO7, SMPD4, CLEC10A, ALDH1B1, GABPA, MED23, HBZ,
LOC100133315, ITGAV, TINAGL1, C1orf122, TOP1MT, MRPS22, HS1BP3, LOC727896, TXNDC15, HYAL3, POLR1D, ZNF552, PUM3, PCDHA6, HVCN1, DHRS4, NSUN4, SCGB2B2, SNORD73B, NGRN, OBI1, SERPINB6, RASA2, YRDC, KRT13,
ATP1B1, RBM42, ZBTB35, TSPAN18, CEP76, SPSB3, BNIP1, GPR180, TENT5A, GNL3, PATZ1, KRTAP9-1, HJURP, ADK, TTC33, MSANTD3, ZNF714, CRSP8P, PFKFB2, RRN3P3, DDHD1, HBD, KIF2C, SEBOX, MITD1,
NPRL2, KRCC1, EPDR1, PYGB, SNAPC3, ZKSCAN1, FAM89A, SEC62, TMEM106A, DCP2, SF3B3, MARCHF6, E2F8, RASL11B, LONRF1, LOC100507424, PDXK, ZNRF3, SULT2A1, SLC60A2, LETM1, PPP1R14B, STOML1, MIR484, MYT1L,
DLG4, ACOT13, RHOD, SNX30, MRPL45P2, S100PBP, AMMECR1L, MIR4740, DENND2C, DNAAF19, ATP1A1-AS1, MGRN1, SLC35B3, TNFRSF19, H1-4, NUCB2, ACTB, SENP8, ECT2, KCTD11, NUMA1, ADAMTS15, FAM124B, DOHH, HMMR,
SMC1A, BCKDHA, ZNF808, HSD17B12, ANKRD13B, LHX5, UBE2D3, LINC01565, DPF3, BAG3, CYTH1, ASXL2, SAT1, MIR196A1, VASP, DRC9, KLHL7, FGR, BORCS7-ASMT, SCAMP4, SLC35G2, BUD31, RBM5, S100Z, ABCA3,
TCEAL8, PRPF40A, ABHD8, TMEM248, VCPKMT, HES4, TMED10, C1orf159, B4GALT7, SF3A3, DDIT3, ZSCAN12, TP53, LOC728175, CST3, RB1, G3BP2, LSM6, PTRHD1, JARID2, HYOU1, CDADC1, FBXO21, GLIPR1L1, ZNF766,
NDEL1, FAM114A1, CYB561A3, KDM4C, ARL15, HECTD4, MTHFR, ZNF446, ZHX1, WWTR1, LOC100129361, CLIC2, PKD1L3, TLR6, ERAP1, TMEM250, RPTOR, CCL21, UBE2H, MFSD2B, HSPB9, RTF2, TM4SF5, PIP4K2A, UBE2B,
PPCDC, AGPAT5, PIGV, PLEKHA8P1, ZRANB2-AS1, LYZL6, SNHG12, CDIN1, ARL11, NFATC2IP, KRIT1, SLC75A1, SEC22A, CIAO3, CA14, RRAGA, DDX51, DIP2A, KMT2D, ZBTB39, KRTCAP3, SNCA, SLC9A3, FHOD1, MIR4453,
SDHC, RPF2, CPEB3, BRIP1, CFAP410, FADS1, METTL5, DENND4A, RPS6KL1, PCDHGB1, SPRED2, VWA5A, EID2B, NMI, FAM120C, LOC727710, ZNF276, GAS2L1, ZNF800, MOCS3, TMBIM4, BLOC1S4, NDUFB3, LSM4, TRIR
